GOCC_AXON_INITIAL_SEGMENT
Homo sapiens, MSigDB 2026.2.Hs, GO cellular component

axon initial segment

Exact source: GO:0043194

Members (26):
ANK3, BIN1, CLCN2, CNGA3, CNTN2, DLG2, IQCJ-SCHIP1, KCNA1, KCNA2, KCNA4, KCNAB2, KCNQ2, KCNQ3, LGI1, LRRC7, MAP1A, MAP2, NAV1, NFASC, NRCAM, PRICKLE2, SCN1A, SCN2B, SCN8A, SPTBN4,
TRIM46
